# neurofibromatosis 1

Organism: Xenopus laevis
Source: Alliance of Genome Resources disease annotations
Evidence codes: IEA electronic annotation

A neurofibromatosis characterized by multiple cafe-au-lait macules, skin fold freckling, neurofibromas, optic gliomas, Lisch nodules or choroidal abnormalities in the eye, or a specific bone abnormality that has material basis in the NF1 gene on chromosome 17q11.2. Bone abnormalities include a distinctive osseous lesion such as sphenoid dysplasia, anterolateral bowing of the tibia, or pseudarthrosis of a long bone.

Associated genes (5):
- bglap.S (bone gamma-carboxyglutamate protein S homeolog): marker via orthology, IEA based on BGLAP (Hsa)
- nf1.S (neurofibromin 1 S homeolog): implicated via orthology, IEA based on NF1 (Hsa)
- vegfa.S (vascular endothelial growth factor A S homeolog): marker via orthology, IEA based on VEGFA (Hsa)
- vegfa.L (vascular endothelial growth factor A L homeolog): marker via orthology, IEA based on VEGFA (Hsa)
- nf1.L (neurofibromin 1 L homeolog): implicated via orthology, IEA based on NF1 (Hsa)

Identifier: DOID:0111253
Synonyms: molluscum fibrosum; neurofibromatoses type I; neurofibromatosis I; neurofibromatosis type 1; neurofibromatosis type I; NF1
Parent terms: is a neurofibromatosis
Child terms with annotated genes: spinal neurofibromatosis (2)
